positive regulation of intestinal cholesterol absorption
Gallus gallus, Gene Ontology annotations

Any process that activates or increases the frequency, rate or extent of uptake of cholesterol into the blood by absorption from the intestine.

Identifier: GO:0045797
Synonyms: up regulation of cholesterol absorption; up-regulation of cholesterol absorption; upregulation of cholesterol absorption
Parent terms: is a regulation of intestinal cholesterol absorption; is a positive regulation of intestinal lipid absorption
Regulates: positively regulates intestinal cholesterol absorption
Aspect: biological process
Evidence codes: IEA electronic annotation

Genes annotated directly (2):
- ENPP7 (ectonucleotide pyrophosphatase/phosphodiesterase 7): involved in, IEA
- LPCAT3 (lysophosphatidylcholine acyltransferase 3): involved in, IEA
